# regulation of positive thymic T cell selection

Organism: Canis lupus familiaris
Source: Gene Ontology annotations
Aspect: biological process
Evidence codes: IEA electronic annotation

Any process that modulates the frequency, rate or extent of positive thymic T cell selection.

Genes annotated directly (2):
- FOXN1 (forkhead box N1): involved in, IEA
- TOX (thymocyte selection associated high mobility group box): involved in, IEA

Identifier: GO:1902232
Synonyms: regulation of positive thymic T lymphocyte selection; regulation of positive thymic T-cell selection; regulation of positive thymic T-lymphocyte selection
Parent terms: is a regulation of T cell differentiation in thymus
Regulates: regulates positive thymic T cell selection
